Gene set: Severe Chronic Obstructive Pulmonary Disease
Species: Homo sapiens
Database: Harmonizome dataset DisGeNET Gene-Disease Associations
Link: https://www.disgenet.org/browser/0/1/0/C0730607
Set type: disease
Association: gene-disease associations curated from genetic association studies
Measurement: genetic association by data aggregation from genome-wide association and other genetic association studies

Genes (22):
ADCY2, CD46, CHIT1, CHRNA3, EPHX1, FAS, GABPA, GSTM1, GSTM2, GZMA, HHIP, IL33, IL5RA, IREB2, LAMA1, MRC1, MSTN, NFE2L2, PDE4A, PIGR, SCGB1A1, SERPINA1
